Organism: Homo sapiens
Source: Enrichr library lncHUB lncRNA Co-Expression
Set type: genes whose expression correlates most with the named gene across public RNA-seq samples
Resource: https://amp.pharm.mssm.edu/lnchub/

Genes (100):
OCSTAMP RIMBP3C SLAMF9 P4HA2 CTSK MS4A4A FKBP7 SYDE1 P3H3 GPX8 LILRB4 TICAM2 PLEKHO2 OLFML2B CMTM3 SIGLEC7 FHL3 TIMP2 PHETA2 TRPV2 ACP5 CD300C AKNAD1 COPZ2 P4HA3
SNAI2 MMP14 CCER2 COL1A2 GPR84 OR7A5 CD276 OPN1SW COL5A1 OSCAR ADAMTS14 LRRC17 P3H1 COL6A1 PPP1R18 RIMBP3B JDP2 MATK LGALS1 CMKLR1 GPR150 RCN3 CCN4 COL5A3 LOXL1
MMP2 COL6A2 TMEM158 PLOD1 PLAUR PCOLCE TYROBP GFRAL ADAM19 MYF5 SH3PXD2B ZNF705A COL5A2 SLC37A2 C1QC SERPINH1 MAFB PLEKHO1 RIMBP3 TWF2 RAB3IL1 CLEC4A ARSI SPHK1 COLGALT1
ADAM12 BMP1 TWIST1 LHFPL2 CD68 SPI1 CAMK1G DOK2 POU4F3 CEP295NL LOXL2 SIGLEC9 MSANTD3 MMP9 DAPK3 EMP3 CTSZ CSF1 SLAMF8 CCR1 FAP CERCAM CALU ADAMTS2 CTHRC1

Gene list: LINC01282
